Transcription factor: BRF2 (BRF2 general transcription factor IIIB subunit)
Species: Homo sapiens
Database: ChEA3 tissue library, all tissues
Content: genes co-expressed with the factor in samples of this tissue

Co-expressed genes (300):
RP11-274J2.1, HMGB3P17, RP11-534L6.3, ZNF77, LIPJ, ICOS, EWSR1, NLRP6, CFAP410, VPS33A, LCK, FBH1, PLAAT3, RABL2B, BCL7B, RIC8A, POFUT4, UPF3A, PROZ, CTD-2207O23.3, SRA1, MICAL1, FBXW10, PABPN1, RPL15P1,
TRAPPC6B, MISFA, METTL18, CLDN20, R3HCC1L, RASSF7, WNT7A, AP1M1, ATP6V1E2, REEP4, TMEM222, SDHA, AC092610.12, PLGRKT, GPN2, BOP1, ABHD17AP1, ERO1A, LIMD2, MTHFD1L, USP16, CTB-50E14.5, RHCE, ACY3, MTO1,
VARS2, NCAPH2, RAET1E, VCPIP1, SPATA7, NFATC3, RP11-9L18.2, RP11-546B8.5, UBALD1, ASIC4, ZNF511, RP11-567G24.1, ZNF707, BATF, PREB, RTCB, YRDC, CNOT6L, OR8G3, CYP2R1, HVCN1, FAM234A, TSG101, SMIM2, TUBGCP3,
MAGEA12, OVCA2, BCAP31P1, PSMD2, DEXI, SLU7, SDHAP3, COQ10B, MAGEB10, GALNT14, KRT18P26, TYROBP, SLC41A3, ZMYND8, RGS19, RP11-1074O12.1, MRPL15, CNBP, USP18, RPL37P23, DNAAF6, TRIM11, RP11-506B6.7, GS1-393G12.13, C8orf76,
NUP160, GNGT2, ATP5F1EP2, RP1-140K8.2, RP3-375P9.2, RP1-292B18.1, VIPR2, EIF1P5, GABRA5, PIGBOS1, AC090505.5, SSPOP, FOXA3, CD320, AC010412.1, AC022405.1, NAGK, RP4-701O16.5, GDF2, KRT18P3, POLE4, FOXO1, FICD, OIP5, RGR,
EIF3G, RP11-29H23.5, ADA, CT45A8, ZFAND2B, KRT18P68, AKIRIN1, RP11-104G3.2, CT45A9, RP11-182J1.14, HPS1, FSTL4, RP11-357G3.2, URM1, WASHC1, SYTL4, TSC22D3, UQCRFS1P1, AZIN2, RP11-313P13.4, FPGS, ANKRD19P, CXADRP1, NDUFA3, RP11-109P14.8,
EMC2, TRIM5, SPACA6, RPS2P46, ANKRD62, APBB3, DNAJC5B, TRAV20, TMED3, CD5, PSMA2P2, ADSL, RP11-379K17.5, SNAI2, HNRNPA1P19, STX8, ANTKMT, TAF3, CTD-2550O8.5, RP11-266I3.1, KRT8P45, RETSAT, KRT18P14, POMZP3, BTBD6,
ZNF90P3, IRF7, GPT, AC004383.3, AC017079.3, DERL3, CATSPER2P1, ZNF35, MRPL14, ELAVL1, RP11-39E3.4, PDGFD, FANCD2OS, PTPN2, OTUB1, NXT1, LRFN3, FCSK, RP11-388B24.4, RP11-795H16.2, ITK, RP11-291L22.9, LRRC14, DLX4, RP11-111F5.5,
CYP3A43, KRT18P1, RP11-386I23.1, TAF10, GGPS1, KRT18P38, KRT18P35, DNTTIP2, SLC29A2, UQCRFS1, KRT18P10, SIGLEC15, BOLA2, CCDC22, KRT18P12, RPL23AP31, COIL, NRBF2P4, RP11-927P21.9, FAM181A, FEN1P1, FAM184A, PRKAR1AP1, RPL23AP93, BAX,
HBG1, PKMP2, RP11-810P12.1, SNF8, SNAP29, ZSCAN20, ATG13, EBNA1BP2, RALY, UQCC3, FNDC11, HNRNPA1P18, UBXN11, CTD-2290P7.1, RP13-580B18.1, CBS, PDE4C, KRT18P23, KRT18P11, LLNLR-285B5.1, OTULINL, LPAL2, ROMO1, GOLGA2P11, ZNF768,
MAGEA1, PA2G4P3, RP11-824M15.3, CTH, RP11-452D2.2, COPS9, AFG1L, RP11-972K6.1, COA4, CCDC192, POLR2I, CTD-2576F9.1, BTBD6P1, TOMM34, FHL3, AC013474.4, PNRC1, TINCR, TMEM187, GABARAP, RP5-877J2.1, ABCF3, RPS3AP46, HMGN2P6, RP1-179P9.3,
RP11-195F19.29, ZNF595, MRPL4, RP4-764D2.1, MRPL16, CNOT6LP1, RPL14P5, ZNF619, UCN2, RPS2P6, RP11-963H1.1, ASB9, CLPP, RABAC1, RPL35P3, FTH1P20, SNX29P2, PSEN1, RNF7, OPRD1, ANXA2R, COA6, NDUFS8, NME2P1, PSMD8P1
